abnormal cell cycle arrest in meiosis II
Schizosaccharomyces pombe, PomBase single-locus phenotype annotations

A cellular process phenotype in which progression through the meiotic cell cycle is arrested in meiosis II. Meiosis II is the second phase of meiosis, in which cells divide and separate the two chromatids in each chromosome.

Identifier: FYPO:0002223
Synonyms: abnormal cell cycle arrest in second meiotic nuclear division
Parent terms: is a abnormally arrested meiotic cell cycle

Genes whose perturbation gives this phenotype (3):
- mes1 (protein Mes1): mes1- (unknown, Not assayed or wild type, microscopy) PMID:3861929; mes1delta (deletion, microscopy) PMID:15791259
- spo4 (serine/threonine protein kinase (DDK family) Spo4): spo4delta (deletion, microscopy) PMID:23370392
- spo6 (Spo4-Spo6 kinase complex regulatory subunit Spo6): spo6delta (deletion, microscopy) PMID:23370392
